# Tip cells, Gut

Organism: Homo sapiens
Source: singleCellBase
Tissue: Gut

Markers, PMID 32060101 (4):
MARCKSL1, DLL4, COL4A2, COL4A1

Papers: Single-Cell Genomic Characterization Reveals the Cellular Reprogramming of the Gastric Tumor Microenvironment
